# abnormal meiotic recombination double-strand break repair

Organism: Schizosaccharomyces pombe
Source: PomBase single-locus phenotype annotations

A cellular process phenotype in which the repair of double-strand breaks formed as part of meiotic recombination is abnormal.

Genes whose perturbation gives this phenotype (2):
- rad51 (RecA family recombinase RAD51): rad51delta (deletion, gel electrophoresis) PMID:15238514
- swi5 (protein Swi5): swi5-39 (partial_amino_acid_deletion, Not assayed or wild type, gel electrophoresis) PMID:15238514

Further genes annotated to more specific terms (3):
ctp1, mre11, rad50

Identifier: FYPO:0005139
Synonyms: abnormal double-strand break repair during meiotic recombination; abnormal double-strand break repair involved in reciprocal meiotic recombination; abnormal DSB repair involved in reciprocal meiotic recombination
Parent terms: is a abnormal meiotic recombination
Child terms with annotated genes: abolished meiotic recombination double-strand break repair (2); increased duration of meiotic recombination double-strand break repair (2); delayed onset of meiotic recombination double-strand break repair (1)
